fucosylation
Homo sapiens, Harmonizome dataset GO Biological Process Annotations 2015

The covalent attachment of a fucosyl group to an acceptor molecule. (Gene Ontology, GO_0036065)

Link: http://amigo.geneontology.org/amigo/term/GO:0036065
Set type: biological process

Genes (25):
- ADAMTS13 (ADAM metallopeptidase with thrombospondin type 1 motif 13)
- ADAMTS5 (ADAM metallopeptidase with thrombospondin type 1 motif 5)
- ADAMTS7 (ADAM metallopeptidase with thrombospondin type 1 motif 7)
- ADAMTSL1 (ADAMTS like 1)
- ADAMTSL4 (ADAMTS like 4)
- B3GLCT (beta 3-glucosyltransferase)
- CFP (complement factor properdin)
- CLASP2 (cytoplasmic linker associated protein 2)
- FUOM (fucose mutarotase)
- FUT1 (fucosyltransferase 1 (H blood group))
- FUT2 (fucosyltransferase 2 (H blood group))
- FUT3 (fucosyltransferase 3 (Lewis blood group))
- FUT4 (fucosyltransferase 4)
- FUT5 (fucosyltransferase 5)
- FUT6 (fucosyltransferase 6)
- FUT7 (fucosyltransferase 7)
- FUT8 (fucosyltransferase 8)
- FUT9 (fucosyltransferase 9)
- POFUT1 (protein O-fucosyltransferase 1)
- POFUT2 (protein O-fucosyltransferase 2)
- POFUT3 (protein O-fucosyltransferase 3)
- POFUT4 (protein O-fucosyltransferase 4)
- SLC35H1 (solute carrier family 35 member H1)
- SPON1 (spondin 1)
- THBS1 (thrombospondin 1)
